Organism: Mus musculus
Source: Gene Ontology annotations
Aspect: biological process
Evidence codes: IMP mutant phenotype

Genes annotated directly (3):
- Abca7 (ATP-binding cassette, sub-family A member 7): involved in, IMP PMID:28091533
- Cln3 (CLN3 lysosomal/endosomal transmembrane protein, battenin): involved in, IMP PMID:24227717
- Fa2h (fatty acid 2-hydroxylase): involved in, IMP PMID:22517924

Further genes annotated to more specific terms (9):
Cav1, Cav2, Cav3, Col6a1, Emp2, Flot1, Ilk, Iqgap1, Pacsin2

GO term: plasma membrane raft organization
A process that is carried out at the cellular level which results in the assembly, arrangement of constituent parts, or disassembly of plasma membrane rafts.
Identifier: GO:0044857
Parent terms: is a membrane raft organization; part of plasma membrane organization
Child terms with annotated genes: plasma membrane raft assembly (9)
